Organism: Mus musculus
Source: miEAA, miRBase Seed family mature

microRNAs (7):
- mmu-miR-669m-3p
- mmu-miR-467e-3p
- mmu-miR-669l-3p
- mmu-miR-467b-3p
- mmu-miR-467d-3p
- mmu-miR-467c-3p
- mmu-miR-669d-2-3p

microRNA set: UAUACAU
